# regulation of endoplasmic reticulum stress-induced intrinsic apoptotic signaling pathway

Organism: Homo sapiens
Source: miEAA, miRPathDB GO Biological process mature

microRNAs (7):
- hsa-miR-34a-5p
- hsa-miR-448
- hsa-let-7c-5p
- hsa-miR-184
- hsa-miR-133b
- hsa-miR-200c-3p
- hsa-miR-4804-5p
